Organism: Homo sapiens
Source: TFLink, small- and large-scale evidence (part 1 of 2)

Targets (5127):
CTCF, PON1, TTC39A, PCBP2, BORCS8, GFM2, IFNAR1, FHIP1B, MRPL55, FOXD1, ANKHD1-EIF4EBP3, PEX1, DBI, MRPS31, BLTP2, BRCC3, IMPDH1, CREBL2, NOM1, GTF2H3, GNL3L, DUSP12, CFAP52, MIB2, MAP7D1,
CCDC77, MTMR12, SKAP2, PCSK1N, POLDIP2, HTRA2, PIBF1, EIF2D, INTS11, RPS6KC1, ETV4, CRNKL1, USP24, PFDN5, MOV10L1, COX16, TNFAIP1, RRS1, MPZL1, TPM1, MKRN2, CPSF2, MATR3, FAM32A, MIER3,
TBXAS1, AARSD1, TANGO2, MSH5, NAA25, PLPBP, CAV2, MRPS28, GIT2, NUDT9, UBXN2A, ALDH9A1, CEP76, PRPF8, ATP5MF, TZMP1, RBM3, TRIM14, SAR1B, MTM1, NDUFA12, RUSC1, PRXL2C, MTA2, ARNT,
ITSN1, RARS1, RRP36, CDC25A, LUC7L, TTLL11, VAC14, VARS2, CHCHD5, LMLN, DOCK5, NHLRC2, POLR2E, LYRM7, RIOK3, MYNN, C16orf46, GSDMC, DCAF1, DERA, TXNDC12, CHKB, FPGS, MED28, SRP9,
ERMAP, ZNF264, RAB1B, ACACA, PRKCD, FAM227B, FIS1, COQ10B, VAPB, ZBTB22, ZNF277, RPS7, L3MBTL2, RPL28, TERF1, DSE, RAPGEF6, FIZ1, GAN, MAP6D1, GMEB2, PRDM11, PPP4R1, VAMP2, GSTM3,
PGBD4, ADH5, SELENOO, TSACC, PRAF2, IGHMBP2, EIF4B, NAA50, ANKFY1, THAP4, BAX, CRAT, EIF3H, CD2BP2, SF3B6, UBE2Z, GSN, PKD2, MAPK3, SLAIN1, TRIT1, KPNB1, C7orf25, METTL25, CNOT6L,
NFE2L1, ANAPC2, CDC42BPA, PPRC1, USP30, CDK10, SREBF2, NUDCD2, CCT3, MRPS35, MAP1LC3B, HACD2, PHF3, NUP160, SRSF11, RBM15B, EXOC4, WDR59, DHPS, TATDN2, BSDC1, ZMAT1, MAFK, PRPS1, TMX2,
CALM3, PFDN6, PCMT1, PREPL, PPP4R3B, ZNF155, ZEB2, C22orf39, TAPT1, MPC1, CNNM4, EXT1, MED21, MRPS22, CERT1, VEZT, BLOC1S1, TP53I11, CAAP1, COMMD6, ZNF226, MDM4, TUBA1B, DNAJC4, BABAM2,
CCAR1, LRRC8A, FAM234B, LMNB2, CTC1, BORCS7, CNTD1, APPBP2, ZMYM5, SKIC2, MEIS2, ATAD2, MANBAL, FNDC3A, TMEM208, DMXL1, PON2, SLF1, ANKRD39, TPD52L2, ULK3, FTSJ3, CCDC71, SKIC8, GGT7,
LZTFL1, RNASEK, PPP2R1A, NIPSNAP2, MCL1, TUBD1, MAP4, TTC32, BET1L, PSMD6, ARHGAP5, RNF227, FANCL, TBC1D31, MANF, RAB1A, IBTK, STX10, ADORA1, RAB42, MOB3A, PHKG2, AZIN1, E2F6, GTF2I,
KLHDC4, ASAH1, RPL23A, ENKUR, WBP1L, RUFY2, CFAP184, NUP43, ZNF146, SHPRH, WARS2, EXOSC10, EXOC3, ERP27, DNMT3B, COPS5, RPL14, BTF3L4, ZNF2, GGA3, ATG4D, HSPBP1, TSPAN6, ZNF793, HSPA13,
TWNK, PPP1R3G, OPA3, FOXM1, DTL, CATIP, EMC3, CFAP119, ANKHD1, EEF1AKMT4-ECE2, RPL17, SRSF1, EIF2B5, LARS2, PRPSAP2, SYNCRIP, AGAP1, RPF2, HOOK2, ACBD5, GANAB, CELF1, SLC6A3, TIMM50, ARFGAP2,
TPCN2, MZT2A, AHCY, ATP2A1, TRAPPC13, RPLP2, NUP62, DCST2, KIAA1191, CABLES1, TSPAN3, NCBP3, NPEPL1, NBPF11, RNF135, BLOC1S5-TXNDC5, VPS9D1, CASC3, NDUFB5, ANP32E, HMMR, TTLL12, ZSWIM6, HAX1, FANCM,
TRAPPC2L, SPG7, ATRX, CCDC88A, HDGF, NUDT3, HNMT, GANC, PDE2A, ZPR1, DRG2, TMEM183A, CMC2, MTHFR, MRPS5, TREX2, SSH2, GSTO2, DESI1, ANKRD13C-DT, TYW2, EIF4A2, HEATR6, SART1, GMFB,
TOP3B, MRPL42, KRABD4, WAC, FASTK, PPP2R3B, ZNF624, PRKCH, LMAN2L, HIKESHI, COPS4, CHPF2, ISCA2, LGALS8, ACAA2, DMAC2, BLOC1S6, TVP23C, IP6K1, ARPC3, MRPS23, RIOK2, KRI1, SINHCAF, ABI2,
TMEM70, CBX5, DDR2, AIMP1, PALB2, SERP1, TMEM25, OSGEP, MRPL52, PDCD6IP, TRIP12, PAPOLA, DPH3, NXT2, SH3BP5L, ANKMY2, CLYBL, AGFG2, AK2, OSBPL6, TTC1, CEP250, FBXO21, WIPF1, UPK3BL1,
ZNF766, E2F4, ZNF268, LHPP, APIP, GLYR1, PSMD12, GLOD4, RPS16, CACNA1A, ADGRA2, TRAPPC2, C1orf74, PPIH, THUMPD3, THTPA, NSMCE4A, PRLR, PCGF1, FYCO1, EEF1AKMT2, YWHAE, FBXO42, ACVR1B, RPL27,
ST7L, SNX3, E2F1, KARS1, KPNA5, EEF1E1, ZNF414, RNF181, ZNF581, TET2, COX7A2, TERF2, ELP4, SYT14, ATG16L2, NMT1, SARNP, L3MBTL1, UQCR10, AFMID, POC5, ERCC5, MISO1, PEAK1, PTPMT1,
EPS15L1, SEC61G, TRNAU1AP, MPPED2, DOC2A, FLOT2, SYS1, NOP9, PARP6, GSTCD, RPRD1B, RECQL, LIG4, MED29, PYCR3, SLC17A5, SNX1, PQBP1, GPHA2, HNRNPH1, ELAVL1, ZNF254, NLE1, ARHGEF37, MARK1,
RPS24, ACTN4, ELAC2, RNF19B, BLOC1S5, RPS17, NDUFA7, GPATCH2, SLC35E1, MTHFD1L, RPS13, EFTUD2, AGBL5, TBC1D16, FUS, RPGRIP1L, ERI3, PRRC2A, RIC1, MYL5, FASTKD2, AP2M1, NUP133, KAT6B, KREMEN1,
ATF6, ATP6V0A1, CCDC59, UBE2E1, OMA1, MRPS17, TRAPPC8, KRT36, BUD31, CORO7, TARDBP, DCP1A, NEURL4, PAGR1, MAPK15, MAU2, RPIA, RBM15, BRPF3, POFUT1, SMAP2, TAF1D, WFDC3, ST7, SACK1E,
TBC1D23, CDK5RAP2, ARHGEF16, RBM12B, BROX, OBI1, EAF1, TBC1D15, UQCRB, RORA, TMEM242, RFC1, SEC16A, PSMC6, H4C1, SCAF1, ZBED11, ISG15, MRPL19, CRTC2, VPS51, KIF3B, RAVER2, ISOC1, HARBI1,
ZNF530, NRF1, RAB11A, TMA7, PIN4, TRMT11, TYW3, ING4, ATP2B4, APEX1, ZMAT5, ZNF18, KCNQ2, PARPBP, NUP37, NOSIP, CHMP4B, TAF4, CFAP300, GBA1, IARS1, CCNK, ZNF585A, CBLL1, STARD3,
PJA2, MYL6, PSMG4, ZSWIM8, SMPD2, FAM167A, NEDD4L, PNPT1, TRAPPC2B, DHTKD1, SPATA2, ARPIN, PLAAT3, REXO5, FASTKD4, GPBP1, C8orf44, RNPS1, ZNF593, CCDC174, C11orf68, BLTP3B, USP5, DGUOK, GNB2,
THAP3, MRPL22, ZNF75A, C19orf38, HIRA, FOXA3, GINS2, KIF3C, GFOD1, HEXD, LMBR1L, SYT11, RCHY1, POC1B, NRTN, PPIL3, GSTP1, MED27, NAPRT, PPAN, C14orf119, SEC22B, IZUMO4, RNF10, TRUB1,
BNIP1, RPL13, ATP13A1, TRMT112, ACYP2, STAU2, NAA35, STXBP2, PRR12, PPHLN1, MMACHC, RPUSD1, TEFM, SNRPD1, DNAAF8, HASPIN, SEPTIN11, PPP1CA, LEPROT, RAD51AP1, TANK, MAN1B1, CLTA, TMEM200B, VMA22,
ZNF25, KIAA0319L, ZNF790, SIRT2, TPRKB, AANAT, CHTF8, DHX35, ALG10B, TXN2, L2HGDH, ZNF263, DNLZ, FBXL16, PRKAR1A, LGALSL, TLK1, FADS2, USP54, ACOT8, FAM3A, NOC4L, CDC45, FGD6, RUNDC1,
BTBD1, NAA38, SLTM, GON4L, ABTB1, RUSF1, URM1, ALG13, ANAPC11, KLHL24, ZNF582, MARCKS, MYZAP, TAOK1, ARAF, RNF114, TMEM234, TARBP2, PDCD2L, ZNF19, ZNF764, IER2, ACVR2B, PGRMC2, UBA2,
VANGL2, TRIP13, PRDM15, TIMCC, VPS41, TMED8, NOXO1, ZNF689, PCID2, GLT8D1, MRPL20, ALG2, CIPC, WIPF2, IMPACT, WDR82, DOHH, CTDSPL2, PACRG, FBXL18, TTC4, FTH1, LYRM4, RPL29, NUFIP1,
CDC123, SLC14A2, SLC7A7, NACA, KRR1, GTPBP4, CERS4, MMAB, FUBP1, S100PBP, RANBP1, ENPP3, MRPL4, NSMCE3, HNRNPAB, PDHX, DPF3, RANBP17, MRPL51, MECOM, CERS2, IDH1, SPRED2, RILP, DCAKD,
WDR48, DDX51, DYRK4, GLO1, MLF2, SETD6, HMG20A, EPM2AIP1, TMBIM4, ERP29, LRRC36, MANEAL, IQCE, USP21, PCCB, CRYZ, TCEANC2, NCDN, BCL10, PHF10, MTG1, KTI12, ETAA1, UHRF2, TXNDC5,
UBE2D2, TAF8, SLC7A6OS, P4HB, MADCAM1, BKGD, C1RL, DNAJC17, CDC42, RNF26, PSTK, DIPK1A, RBM39, GSK3A, UBFD1, AFTPH, KMT2A, STXBP3, ZNF556, SNX17, ABHD14B, NDUFB1, YWHAB, KLC4, NUP50,
GTPBP10, SRSF7, ZKSCAN5, EIF4G3, PLD3, SACK1D, LRRC45, GNA13, ZNF768, UNC13B, STRN4, ASF1A, RAD23A, MZT2B, STX18, COX7C, VPS33A, NDUFA5, MORC3, PHF13, NOB1, BICRAL, POLD3, STRADB, EXOSC3,
PCF11, NSUN4, RABL6, ATXN1L, ATP6V0C, RABEP2, THOC2, ERCC3, DDX41, MBNL3, ATP7B, PSMA7, SSBP4, ARHGEF10L, ARFGEF3, PNISR, TRPC4AP, TMEM217, DGAT1, FKRP, ZNF521, ERCC4, CHAMP1, SGSM2, SBNO2,
UBR2, B3GNT2, NAT9, ZNF404, USP47, COQ5, FARSA, EIF2A, CWF19L2, C5orf24, PSMD5, ATMIN, HAGH, MDH2, HOXA6, NOTCH2, RPS6KA4, ERLEC1, LIN7C, EEF2K, ANAPC5, SFPQ, SDF4, SET, CSTF2T,
YIPF2, DHFR, NDUFB2, IRAK2, PEBP4, FNIP2, LSM7, TIPRL, CACUL1, ZFC3H1, SEC61B, CSPP1, DPF1, UBR4, CRKL, CD63, MED22, PPP3CC, TCTN2, ABCB8, SRP68, NAA15, POLR3F, SIN3B, SAP30L,
DVL2, ZNF341, BCL2L2, FUZ, RHOT2, OXLD1, GET3, SMTN, ECI1, RAD21, EP300, CCAR2, BPGM, GLYCTK, PHKB, TRIM69, UBE2Q2, TMED4, SMIM13, ZXDC, AAGAB, HCFC2, TRIM44, TSTD3P, C19orf53,
NFATC2IP, PMF1, SLBP, ZC3H4, HOMER1, NPLOC4, PAPSS1, FAHD1, DOCK1, NIPAL4, TEPSIN, PLEKHA5, RPL17-C18orf32, PPFIBP1, VPS35L, AARS2, ZNF181, CEP43, NDUFC2-KCTD14, CDC26, POLR2A, DICER1, NSD3, SLC35D1, COX8A,
NDUFB9, RFNG, TRIM24, DDA1, NUP42, PSENEN, TBCC, BDP1, KPTN, ZNF384, BRD1, IMP4, B3GALT6, MYOZ3, PHF8, CDC14A, MEST, SNX27, EFNA3, IFT20, PLK4, SNX13, MECP2, LSM10, TADA2B,
TBCB, CCDC137, CAPN15, PRMT6, PBLD, ZZZ3, RUVBL2, THAP6, H2BC26, CTDNEP1, C6orf52, PHF12, GNL1, VTI1A, UBIAD1, MRPL35, PSMB5, METTL6, AURKAIP1, UGDH, TRIM25, NBPF12, HEXIM1, YTHDF3, KCTD15,
UBE2D3, ZRSR2, ZNF587B, TBC1D22B, RHBDD2, PPP1R10, TIMM17B, JSRP1, POLR3E, AKAP8L, RPP30, GLT8D2, COX10, DET1, NUDT16L1, MAP2K5, CYTH1, SLC9A8, BTG1, EXOC7, DUSP3, CCDC163, CKS2, VKORC1L1, NELFB,
SPCS1, CSNK1A1, VPS26B, E4F1, CLIC1, B9D1, NAXD, TAF15, UBR3, ABCA4, MPV17L2, KAT8, TARS2, PABPN1, PSMD1, CLCN7, DYNC1LI2, AKAP9, ZNF324B, ANKRD18A, CRK, RRM1, TERF2IP, AP4S1, MMADHC,
LUC7L3, C2orf42, PRMT1, PUSL1, ZSWIM9, EZR, DNAJC21, CDK8, MRPL3, QRSL1, SYF2, KLHL28, RPL23, MRPL15, IMMP1L, ZKSCAN7, MAT2B, NCK1, TAF6, FARS2, TTC31, NT5C3A, MRPS12, RBM25, TMED10,
TMEM131L, PPM1D, HPRT1, IPPK, STYXL1, GCFC2, RBM22, PSPH, GDAP1, TLK2, METTL15, MSH3, METTL4, NHERF1, YBX3, MED12, UBAP2, MAP4K1, PPCS, DNAJA2, ACSF3, VPS13B, AKT1S1, MAGT1, PPP1R37,
UNC79, WDTC1, E2F3, MRPL58, PARP10, PCNX2, LNPK, COA8, OSBP, PTGES2, BSCL2, TMED5, DNAJC18, SULT1A1, VAPA, CACYBP, PSMA1, ATXN2, RAB2A, EIF4A1, ITPR1, TMEM134, UBTF, MNT, CNOT4,
TMEM243, XKR6, SMCR8, FANCI, COA4, IFT70A, SMIM36, DRC9, TRMT1, ATXN7L2, AIP, CALR, LANCL1, C2CD3, DNTTIP2, PRR16, NMNAT1, ATP6AP1, CCT8, ZNF76, IPO13, POLR2I, PLCB3, SKIC3, PHF20L1,
ATP13A4, TTC9C, ANKRD10, MACROH2A1, MIEF1, ACADVL, GRWD1, ACTR8, MOK, NAT10, FGF11, AMPH, LRWD1, MYL12B, RPL26L1, SYDE1, METAP2, IPO5, MYEOV, SEC16B, BORCS7-ASMT, GINM1, NET1, CWC27, LYSMD3,
NUDT21, NELFE, DUSP6, MKKS, NDUFS7, DESI2, LRBA, VPS13D, CRIP1, ATG12, SOD1, ARMCX4, MMS19, WDR12, TRMT10C, ERAL1, BUD23, S100A3, PPP2R5A, RECQL4, PRR29, TP53I13, BAHCC1, ACOX3, AHCYL1,
P3H1, FAIM, PPP5D1P, USF2, GTF2H1, AP1G1, CCDC12, ARF1, RIF1, DCTN5, CCDC107, TNPO1, PRPF4, MGME1, UBN1, NDFIP1, ISY1, DUS1L, PPAT, ZFAND1, CRYZL1, ITGAE, NCBP2, SLC25A11, ZNF771,
TP53BP2, GARIN5A, GOPC, DMAP1, WDR26, PFN1, FBXO43, CDK16, BCAR3, EHMT2, WBP2NL, PPT1, TIGAR, C4orf46, LRCH4, USP13, EXOSC9, CYB5B, TMEM87A, RPA2, RPLP0, TRIM65, CSRNP2, FMC1, CNNM2,
C12orf60, GPX8, DHX36, TSSK6, EHD3, PEMT, ZBTB6, HEATR4, SRFBP1, LIN9, ELP5, OSCAR, HNRNPD, MAP3K4, UBE2T, TRIQK, ZNF827, CNGA4, RAI14, F8, CCP110, RSRC2, MAK16, DAZAP1, ZGPAT,
EEF1B2, RPS6KB1, C1orf174, PIH1D2, PRP4K, SETD4, DNAJC8, HERPUD2, CCDC183, METTL9, TUBA1C, CENPX, TAF1, CCM2, HDAC5, RNF24, ZNF606, SMG8, RNF2, KAT2B, NR1H2, LIN54, TMEM231, GATAD2B, AEBP2,
TSLIG2, DNAJC14, NRBP2, NUP210, ICAM5, ERH, TRABD2B, MTCH1, CCDC91, METTL23, MAP3K3, MPI, NDUFA13, AP5S1, PATZ1, TATDN1, STMN1, ORC6, ETFDH, TASOR, SNAPC3, CDCA3, TMEM237, DOCK4, NCBP1,
ZNF839, PUDP, RBMXL1, LANCL2, BCKDHB, HS2ST1, RAB8A, MFAP3, ZCCHC17, SIRT7, WARS1, KMT2B, DLG4, MPND, EBAG9, ELP6, MCM2, USP6NL, GTF3C3, CLCN3, PALMD, REEP4, VPS16, SART3, PPP1CC,
TMEM256-PLSCR3, ACOT13, ZBTB4, MFSD11, ANAPC1, PRR11, KDELR1, LSM11, SLC25A53, GDPD5, ZBTB14, RAC1, ACOT2, ZNF227, SNRNP200, CYB561, DSN1, IK, RETREG1, CDK2AP1, RXRB, UROD, YLPM1, LRRC59, ITGB3BP,
ARPP19, SLF2, ZDHHC3, SCARB1, GADD45B, KRTAP2-4, CDC42EP3, ZBTB1, EXOSC1, TMX1, SNX14, GDI1, FAM222B, CNOT6, UBE2I, CRTC3, ENDOD1, MTMR3, CXXC5, PEDS1, BRD3OS, TCN1, P2RX4, SCAF8, SLC25A45,
SPAST, FAM193B, ATP5F1B, ZFYVE26, NAA20, RAE1, RNF169, RCCD1, GMEB1, ARPC5L, TMEM35B, RIMOC1, NUDCD3, LONRF3, NSMF, LSG1, IKZF5, AK9, KLF13, HMBOX1, PARVB, DDX39B, RBX1, TOR1A, MEAF6,
IFTAP, LEKR1, LMTK2, ZNF507, CNOT1, TUBA4A, TOP2B, MBIP, TIGD7, KDM4C, TLE5, SIK3, TSPAN19, BCL2, MEA1, CHMP5, SDHAF2, DNTTIP1, GNB1, PRDX3, TAF5L, NKAPD1, FBXO45, CAPN14, TMEM167B,
NDUFB8, TIAL1, RAB30, ATP5PB, POGLUT1, C19orf44, CBLB, RNF40, RPP40, TSPAN10, KCNC1, WIZ, DUS4L, RHOF, AGPS, ITSN2, TREX1, LBHD1, UNG, BCL2L11, TBC1D24, YEATS4, SPHK2, NUP35, SNAP25,
ATP13A2, INTS1, CHM, ZNF513, KMT2D, REXO1, SPIN1, KAT7, SBNO1, AURKA, KYAT3, MVB12A, MRPS24, PRDM1, CLK1, LCOR, ZWINT, CTBP1, ANGEL2, PTP4A2, CATSPERG, HIRIP3, B9D2, DPH1, GSTM1,
SMG7, INTS3, RPL22L1, ATP5F1C, THRB, ATP23, NUBP1, RRP7A, CNOT12, ZDHHC17, TMEM79, NUBP2, STARD10, TOMM22, ARFIP2, SLC15A4, ATP5F1D, LRIG2, QRICH1, CHPT1, FAM187A, CNTRL, NUP205, CEP126, INTS15,
GPAT3, FIBP, EIF3B, KLHL42, TMEM160, MRPL24, LARS1, ANAPC10, NR1H3, GRAMD1A, VCPIP1, PCNT, RNF4, KLHL36, MEMO1, MCM5, KDM2A, ACSS2, ZNF234, CNBD2, KLHL13, LRGUK, WDFY1, TAB1, DPP9,
NDUFS3, TEX38, ZNF524, SP1, KIF13A, SPTLC1, GALNS, DPYSL2, RNF121, DDX50, ZCCHC10, TMEM147, SEC14L1, SUMF1, NGLY1, GAPDH, MED18, CTNNB1, MIGA1, MRPL11, NIPBL, YWHAZ, COMMD7, ZNF605, KIF20B,
USP40, THRAP3, AGFG1, AP5M1, SF3A1, AGBL2, POLR2L, TPM2, SLC30A6, SP5, PTH1R, NFYB, LAMTOR5, AP2B1, SERHL2, SEPTIN7, FAM86C1P, TBL3, ZSWIM4, UQCC6, KCTD19, HOXB5, COQ2, BCKDHA, TST,
GPBP1L1, MCM4, DIS3, HDAC8, NCOA3, CAND1, TBCK, PTRH1, HYPK, DPPA3, PRPF38B, B4GALT7, TTC17, CDK7, ZNHIT1, MYSM1, PDS5B, CRAMP1, TRABD, GRSF1, C15orf40, RPL7L1, KCNMA1, LRRN2, EHHADH,
SPNS1, PSMC3, POLR3D, MYBBP1A, KCTD5, MRPL46, STRIP1, BANP, RHOA, ATAD3B, PRPSAP1, LRP2BP, CPSF6, MORF4L1, DDX5, C14orf93, EMC7, CDT1, IKZF2, ABHD14A-ACY1, POLR2C, AUH, SRD5A1, CCT6B, UNC13A,
RPS27, WASHC4, SYNGAP1, IBA57, USP25, WDR20, MKLN1, ATXN7, GATB, MAP2K7, SNRPF, ABHD16A, TOPBP1, POP4, JMJD7, MED9, ING2, RBM42, TSLIG3B, RNF126, UBE2O, CD99L2, VPS52, MLXIPL, INPP5B,
TNRC6A, EFCAB14, RHBDD3, HSPA14, LRPPRC, TAX1BP1, FZR1, ZFYVE28, CUEDC1, UBA1, DIS3L, LEMD3, NBAS, ECI2, EEF1AKMT4, HM13, TRIM27, METTL22, ZNF574, INTS12, GDPD4, ERCC8, BMP8B, TAF9B, ZNF655,
SPRYD7, NPM1, BAD, NDUFAF8, NDUFAF6, SPAG16, SND1, GTF3C5, U2AF1L4, FAM131B, WBP1, DUT, ZC3H3, SUGT1, SH3YL1, NBR1, SPAG5, PDCD6, DIAPH1, PTEN, RICTOR, ZFAND3, WTAP, SNX24, TTLL1,
NEK11, MRTO4, HNRNPU, CRLS1, DLST, SUPT5H, PTMA, ATP5IF1, VRTN, COIL, RALBP1, TRIM28, KLLN, KDM5A, MYG1, PSMD2, INSYN2B, CHN1, PTCH1, UBE3B, CPEB4, PHPT1, RPN2, USF1, PHAX,
ZFAT, ATL2, MTA3, COPE, ACAD11, HAUS7, IDNK, ALDH1B1, BMPR2, PGD, ZNF148, TNK2, RPL34, OARD1, UQCR11, TNRC6C, ITGA7, TNFRSF10C, ZNF586, PRCC, PPP4C, UBN2, ZNF613, ARFRP1, PANK4,
PICK1, LRRC4B, INO80, RAB6A, OGFOD2, HAUS6, NME3, LOC441493, SZRD1, KMT5B, GDE1, PFDN2, CYC1, MFN2, BASP1, ITFG1, ARPC1A, ZC3H12A, ST8SIA1, TOMM6, HLA-DMA, SPA17, ZNF14, LTAP1, HMG20B,
MINDY2, DNAJC11, PPIL6, LRRC40, TRIM37, VTA1, CD55, MLX, NICN1, ABHD14A, LRP5, CIAO3, FNDC3B, RPS12, SETD5, CCDC28A, PPP2R3A, WDR83, MAEA, ZFP62, TMEM67, CYB5R5, EARS2, AUNIP, FKBP3,
FBXO3, SLC11A2, IFT80, COMMD10, ANKUB1, JMJD6, RAB2B, NME7, QTMAN, FXR1, TOLLIP, ABCA8, RPUSD4, PDE4A, RFT1, XPO1, TMEM205, UCKL1, SLC22A15, ZRANB2, YBX1, CACNA2D1, CAMKMT, ZSCAN32, TRIM52,
RLF, PAWR, CDK5RAP3, BBS4, VKORC1, ARFGAP1, RNF166, SLC39A6, PIERCE1, TGIF1, ATP5PO, ZBTB40, MRPL54, C1QA, INTS9, TIMM22, DTX3, ATP6V1A, FAM120C, SLC38A12, UBE2J2, SHF, PYGL, SMG5, TSEN15,
PLAA, PPP1R12B, MED19, GEMIN7, TOMM5, DHX38, DCAF8, CHD8, AKAP10, DIP2B, NFX1, EEF1AKMT3, FAM162A, SRRD, PDSS2, NOP58, PGGT1B, RPS3A, THOC1, NCAPD3, BTBD2, CCDC112, YY1, INO80E, VPS35,
SWT1, MYCBP, HNRNPA3, LRP6, ZFHX2, SNRNP35, ABCB7, CHTOP, MED15, PTPN2, HINT2, TRMT44, SOS2, TUBA1A, ZNF394, KHDC4, LUC7L2, SNRPA, GRPEL2, ZNF174, BRD2, IGF1R, PLPP1, ZMAT2, C1orf198,
USP7, MALSU1, NAA60, UBE3C, CRYL1, FTO, ZNF326, BRD8, KLHDC2, ZNF165, RPL24, PMPCA, ASAP1, OTULINL, SZT2, DHX15, ABHD18, EWSR1, UBL4A, ZNF621, IST1, TAS1R1, KIDINS220, PLOD3, JPT1,
GOLT1B, PRKAB2, SBF2, CENPC, MBD4, MOSPD3, TUT4, FAM185A, NDUFB10, ZBTB11, RNF167, LMF2, RELL1, SF3B2, UBE2L3, CRY2, TAFAZZIN, GTF2A1, XRRA1, THUMPD2, NCSTN, HADHA, YARS1, ALKBH5, MSTO1,
MYDGF, ABL1, DDB2, WDR11, SURF1, MARCHF6, PIGS, SIRAL1, RAD23B, CBX3, MBTPS2, MIGA2, ALG8, HMGCL, NBPF1, CCDC90B, TAF10, SRRM1, JTB, RIMS1, DNAJB4, CSAD, ZDHHC2, ZNF121, NFYC,
MRPL13, FUNDC1, EIF1AD, SLC30A5, DDX52, SERBP1, PGS1, MFN1, PPP3CB, SUCLA2, DENND3, HMGXB4, FKBP9, ZDHHC11, SORBS2, PSMD11, UBQLN4, C19orf47, GABARAP, PLCXD1, CIRBP, MRPS18B, UFSP2, NKIRAS1, MRPS27,
MAD1L1, SKIL, RPL21, MTHFS, HDLBP, TADA1, UNC45A, POLR3A, NDUFB11, PBX4, NPC2, SNAP29, BRIX1, MRPS15, PCSK7, CDCA5, CIMIP5, SCAF4, WDHD1, GLDC, ZNF646, RASSF5, C1orf53, DDX1, MED10,
MSL3, COG6, MFSD8, RPL36, CCDC51, RBBP5, NGRN, DERPC, VWA3B, OGFOD3, SELENOT, PER1, MAPK8IP3, MED31, AACS, DHX8, INO80B, CLNS1A, ABHD11, SAP18, TRMT61A, SPEF2, EIF5A, ZNF276, ASH1L,
HNF4G, CFAP68, PAEP, CRYBA2, HPS5, FANCG, MKRN3, COG8, ZDHHC6, ZNF207, TGFBR3L, TROAP, TXNDC17, PNPLA2, CLCF1, RTN4IP1, BPTF, CCDC9B, PPP1R14B, CCT7, PIWIL2, BRPF1, CUL3, AFG1L, NKAPL,
PCMTD2, TSHZ2, GHITM, ABHD10, SENP6, COPS7A, EEF1A1, ZNF559, FZD5, CDH18, ZC3H7A, RFFL, KCTD11, TMEM178B, MIS18A, PNPLA3, IL15RA, CCDC71L, NOP53, CMC4, CD300LB, DEPTOR, WAPL, TUBA4B, CPNE1,
GNAL, RAD1, UMAD1, BRWD1, DPH2, CAMKK1, TCTN1, C17orf75, DAB1, SAXO6, PAFAH2, COPS8, IFT74, MARCHF9, BOP1, NDUFS6, ADAT2, LDHB, FANCD2, CAMK2N1, MRPL33, POGK, TINF2, ATF7IP, TBP,
SYCE2, VMP1, GNAS, PSMB7, YIPF6, ZBTB21, GEMIN6, WDR37, GET1, NOL12, MROH6, ZNF547, MEX3C, LCN12, RPF1, ECE2, OSGEPL1, RALGPS2, SAFB, COPS6, CTIF, OCIAD1, PHF20, STT3B, PHRF1,
SLC39A7, TXNL1, ZBTB38, PUM2, DKK3, TOP1MT, SMIM20, ZNF8, VDAC2, PXN, EME1, PMM1, VIRMA, EPC2, SMARCAL1, NBEA, ZNF274, RNF7, DGCR2, RNASEK-C17orf49, STAG2, NELFA, IFI27L1, ATRAID, ZNF329,
ARL16, SGSH, ELMOD3, POLR2J, CDK5RAP1, DPY19L4, KPNA3, C1orf50, TPI1, KCTD9, COPS3, KRTAP10-2, IP6K2, DUS2, RING1, TRAPPC3, DOLK, BEGAIN, DGKA, GNPTAB, KEAP1, UBR1, SUV39H2, MON1A, DDX17,
ECSIT, SH3RF2, ABCC3, EIF2B1, SELENOP, DTX4, MOB4, MAF1, GTSE1, MYL6B, YTHDC2, TRMT13, SMC3, PSCA, HIGD2A, SMARCD1, RAB9A, TAF2, ACP1, SH2B1, AQP5, ZNF177, ZNF747, JMY, CPSF4,
DNAJC7, CENPL, PSMF1, CAMTA2, DCTN2, SELENOF, TTLL3, ABCB10, SHC4, PARN, ZNF292, DXO, NDUFC1, DDX39A, TRIO, ACTR2, OTULIN, EIF3F, OPA1, PPARGC1B, TPT1, PSMD8, SPESP1, LATS1, RPL19,
CXXC1, COA3, PTRHD1, FIGN, MEPCE, ANKRD37, ANO8, SLC5A6, PFDN4, NSUN2, FBXO4, GAL, NDC80, NUF2, WRNIP1, SOX8, SSNA1, YJU2, RPL26, FBXL19, GLG1, APBA3, PAK1, CERS5, EIF2S3,
COQ9, FHIT, SLC25A26, MTX1, OXA1L, PRH1, SPG11, HNRNPA1, GTF2H4, BCL2L1, RANBP6, ACO2, CHMP4A, DEGS1, VMA12, ARMC10, APC, ZNF408, PSMD3, DGKD, FBXO38, SLC25A16, EIF2AK1, ASF1B, MRPL30,
MASTL, EIF3K, COG1, GIGYF2, SCFD1, LRRC37A3, OAZ3, RNF212, PAK2, MRPL1, CSNK1G2, ABRAXAS2, RHOBTB1, SLC26A11, RTEL1, SRPRA, TTC7A, COX7B, RPS6KA1, MRPL40, APBB1, ANGEL1, ZDHHC12, PAPSS2, CFAP92,
ISCU, ADAM9, SHISAL2B, SAMD13, GPKOW, SPATA4, TAFA2, NEMP2, SEC24C, FHOD1, USP1, DUS3L, SQSTM1, MIX23, MRM2, APTX, MAN2C1, ZBTB17, ZNF565, ZNF398, TCEAL1, HIBADH, TRAPPC6B, UBXN7, E2F5,
ZFAND4, EIF3E, CCDC28A-AS1, MAX, SCFD2, FOCAD, HELZ, THBS4, RRP12, NADK, ARSI, BCL7A, XPR1, HIPK3, TBC1D17, SYNRG, RPL18, RNF123, ABCE1, CC2D1A, RFXANK, ABHD5, TCEANC, SAPCD2, PELP1,
FAM161B, YWHAQ, TM7SF3, TMOD3, CHMP6, MORC2, URGCP-MRPS24, FEN1, INTS8, PPP2R1B, DBP, DNAJA3, ARHGDIA, TENT5D, TDRKH, WDR27, SRCAP, ATP2C1, LAMP1, ARPIN-AP3S2, TMEM115, OXCT1, PPP1R3F, COG4, MPZL3,
SOD2, THAP1, SIL1, CCNL2, EIF2B4, SPAG7, GPS2, CENPE, URB2, DDX54, OSTC, ZNF175, C2, CWC22, CIAPIN1, ALG1, BMP7, GTF3C2, POP5, UNC50, GTPBP3, CYB5R3, HTT, LCLAT1, CCDC66,
ELF2, PRSS27, COPA, RANBP10, PKD2L2, CCDC157, TARS3, C6orf62, RBBP6, ALG12, CKLF-CMTM1, FBXL12, TAF3, DHFR2, ATP9B, NUTF2, EIF1, BRD9, SMARCD2, GART, ZNF331, TPRA1, TMEM101, KRTAP2-3, ABITRAM,
KIF1B, NFKBIL1, FITM2, CYP2U1, MARS1, SARS2, TMEM116, KIF9, FIG4, MRPL49, ZBED6, EMSY, LPXN, NAPEPLD, BCOR, MSL1, RYR3, SLC38A9, AMOTL2, NCOA1, BOLA1, GADD45GIP1, RPLP1, METTL2B, TWF1,
CCDC43, ACADSB, TMEM256, BBIP1, FAM20B, MRPS9, SLC1A5, GON7, DCTN4, COG5, SLC52A2, UBAC2, NCOA5, CCDC150, MGA, MYO5C, MIS12, FAM76B, TMCO6, MRPL43, ABR, MRPL53, DNAAF19, CUL4A, ZNF350,
LSM5, WDR43, INO80C, PRKCSH, VCPKMT, PASK, SPOPL, NCAPH2, CPD, SARAF, SHARPIN, ORC3, MKS1, CNTLN, C5orf22, RPL13A, ALG11, PRRC2C, ARF3, NCAM1, PRPF38A, EIF3L, UBE4B, PAXBP1, OGG1,
TBC1D2, GTPBP8, UBE2V1, PPME1, COX20, ARCN1, EML2, SOBP, BET1, AKIRIN1, RPRD2, RAB21, ARFGAP3, MITD1, AP3M1, TRIOBP, MBD2, UBAP2L, MZT1, RMI2, CTNND1, NGDN, WIPI2, ADAP2, STIP1

Transcription factor: YY2 (YY2 transcription factor)
